# Macrophage Activation Syndrome

Organism: Homo sapiens
Source: DisGeNET, all sources
Class: Disease or Syndrome

Score 0.3 or more (1):
- NLRC4 (NLR family CARD domain containing 4)

Score 0.1 to 0.3 (1):
- IL18 (interleukin 18)

Score below 0.1, mostly text-mined (55):
IFNG, IL6, CD163, UNC13D, IL1B, IRF5, CXCL9, TNF, TLR9, ACR, ALB, GNAS, GPT, IL1A, IL1RN, IL2, CXCL10, MAS1, IL18BP, LINC01672, ADA, AFP, AMY1A, AMY1B, AMY1C,
CSF3, GH1, IFNA1, IFNA13, IL1R1, IL2RA, IL10, IL12A, IL12B, ISG20, MEFV, NR3C2, NT5E, PLG, PRF1, S100A1, S100B, CXCL11, SOAT1, STXBP2, TLR4, TNFRSF1A, TNFRSF1B, IL18R1, EBI3,
FSTL1, TLR7, ADA2, LRG1, SLC26A5

UMLS: C1096155
